GO term: kinesin complex
Species: Mus musculus
Database: Gene Ontology annotations
Description: Any complex that includes a dimer of molecules from the kinesin superfamily, a group of related proteins that contain an extended region of predicted alpha-helical coiled coil in the main chain that likely produces dimerization. The native complexes of several kinesin family members have also been shown to contain additional peptides, often designated light chains as all of the noncatalytic subunits that are currently known are smaller than the chain that contains the motor unit. Kinesin complexes generally possess a force-generating enzymatic activity, or motor, which converts the free energy of the gamma phosphate bond of ATP into mechanical work.
Identifier: GO:0005871
Parent terms: is a microtubule associated complex
Child terms with annotated genes: plus-end kinesin complex (1); kinesin II complex (3)
Aspect: cellular component
Evidence codes: IBA biological aspect of ancestor; IDA direct assay; IEA electronic annotation; ISO sequence orthology; ISS sequence or structural similarity; TAS traceable author statement

Genes annotated directly (15):
- Kif5c (kinesin family member 5C): part of, TAS PMID:10964943; IBA; ISS PMID:10964943
- Klc2 (kinesin light chain 2): part of, IDA PMID:9624122; IEA
- Ywhae (tyrosine 3-monooxygenase/tryptophan 5-monooxygenase activation protein, epsilon polypeptide): part of, ISO
- Kif5a (kinesin family member 5A): part of, TAS PMID:10964943; IBA; ISO
- Kifc1 (kinesin family member C1): part of, IBA; ISS PMID:10775188
- Klc1 (kinesin light chain 1): part of, IDA PMID:9624122; IEA; ISO
- Disc1 (disrupted in schizophrenia 1): part of, ISO; IEA
- Kifc3 (kinesin family member C3): part of, IDA PMID:12135985; IEA
- Kifap3 (kinesin-associated protein 3): part of, IEA
- Klc3 (kinesin light chain 3): part of, IEA
- Ndel1 (nudE neurodevelopment protein 1 like 1): part of, IBA; ISO
- Kif17 (kinesin family member 17): part of, IDA PMID:10846156; IBA
- Klc4 (kinesin light chain 4): part of, IEA
- Pafah1b1 (platelet-activating factor acetylhydrolase, isoform 1b, subunit 1): part of, ISO; IEA
- Kif5b (kinesin family member 5B): part of, TAS PMID:10964943; IBA

Genes annotated directly: part of, IBA (33):
- Kif12 (kinesin family member 12)
- Kif19a (kinesin family member 19A)
- Kif20a (kinesin family member 20A)
- Kif2a (kinesin family member 2A)
- Kif2b (kinesin family member 2B)
- Kif23 (kinesin family member 23)
- Kif20b (kinesin family member 20B)
- Kif18a (kinesin family member 18A)
- Kif15 (kinesin family member 15)
- Kif28 (kinesin family member 28)
- Kif2c (kinesin family member 2C)
- Kif6 (kinesin family member 6)
- Kif14 (kinesin family member 14)
- Kif22 (kinesin family member 22)
- Kif16b (kinesin family member 16B)
- Nde1 (nudE neurodevelopment protein 1)
- Kif1c (kinesin family member 1C)
- Kif13a (kinesin family member 13A)
- Kif18b (kinesin family member 18B)
- Kifc5b (kinesin family member C5B)
- Kif3b (kinesin family member 3B)
- Kifc2 (kinesin family member C2)
- Kif27 (kinesin family member 27)
- Kif1b (kinesin family member 1B)
- Kif21a (kinesin family member 21A)
- Kif7 (kinesin family member 7)
- Kif9 (kinesin family member 9)
- Kif13b (kinesin family member 13B)
- Kif3a (kinesin family member 3A)
- Kif21b (kinesin family member 21B)
- Kif1a (kinesin family member 1A)
- Kif19b (kinesin family member 19B)
- Kif3c (kinesin family member 3C)

Further genes annotated to more specific terms (1):
- Borcs5 (BLOC-1 related complex subunit 5)
